GO Molecular Function Annotations
Organism: Homo sapiens
Source: Harmonizome
curated annotations of genes with molecular functions

rna polymerase iii regulatory region dna binding: MAF1, MTOR, PRDX5, RPTOR
  Interacting selectively and non-covalently with a DNA region that controls the transcription of a gene by RNA polymerase III. Binding may occur as a sequence specific interaction or as an interaction observed only once a factor has been recruited to the DNA by other factors. (Gene Ontology, GO_0001016)
5(s)-hydroxyperoxy-6e,8z,11z,14z-icosatetraenoic acid binding: OXER1
  Interacting selectively and non-covalently with 5(S)-hydroxyperoxy-6E,8Z,11Z,14Z-icosatetraenoic acid, a straight-chain fatty acid with twenty carbon atoms and four double bonds. (Gene Ontology, GO_0050648)
high-affinity basic amino acid transmembrane transporter activity: SLC7A2
  Catalysis of the transfer of basic amino acids from one side of a membrane to the other. Acidic amino acids have a pH above 7. In high-affinity transport the transporter is able to bind the solute even if it is only present at very low concentrations. (Gene Ontology, GO_0005287)
pituitary adenylate cyclase-activating polypeptide receptor binding: ADCYAP1
  Interacting selectively and non-covalently with a pituitary adenylate cyclase-activating polypeptide receptor. (Gene Ontology, GO_0031858)
gap junction channel activity involved in cell communication by electrical coupling: GJA1, GJA5
inositol-1,3,4,5,6-pentakisphosphate 1-phosphatase activity: ITPK1
  Catalysis of the reaction: inositol-1,3,4,5,6-pentakisphosphate + H2O = inositol-3,4,5,6-tetrakisphosphate + phosphate. (Gene Ontology, GO_0052825)
oxidoreductase activity, acting on ch or ch2 groups, disulfide as acceptor: RRM1, RRM2, RRM2B
  Catalysis of an oxidation-reduction (redox) reaction in which a CH2 group acts as a hydrogen or electron donor and reduces a disulfide group. (Gene Ontology, GO_0016728)
extracellular matrix structural constituent conferring tensile strength: COL11A2, COL12A1, COL2A1, COL9A1, COL9A2, COL9A3
  A constituent of the extracellular matrix that enables the matrix to resist longitudinal stress. (Gene Ontology, GO_0030020)
cyclin-dependent protein kinase 5 activator activity: CDK5R1, CDK5R2
  Increases the activity of cyclin-dependent protein kinase 5. (Gene Ontology, GO_0016534)
oxidoreductase activity, acting on phosphorus or arsenic in donors: GLRX2, GSTO1, GSTO2
  Catalysis of an oxidation-reduction (redox) reaction in which a phosphorus- or arsenic-containing group acts as a hydrogen or electron donor and reduces a hydrogen or electron acceptor. (Gene Ontology, GO_0030613)
phosphatidylinositol-3,4-bisphosphate 3-phosphatase activity: PTEN
  Catalysis of the reaction: phosphatidylinositol-3,4-bisphosphate + H2O = phosphatidylinositol-4-phosphate + phosphate. (Gene Ontology, GO_0051800)
[hydroxymethylglutaryl-coa reductase (nadph)] kinase activity: PRKAA1, PRKAA2
  Catalysis of the reaction: [3-hydroxy-3-methylglutaryl-CoA reductase (NADPH)] + ATP = [3-hydroxy-3-methylglutaryl-CoA reductase (NADPH)] phosphate + ADP. (Gene Ontology, GO_0047322)
protein tyrosine kinase inhibitor activity: CEP43, RACK1, HYAL2, IBTK
  Stops, prevents or reduces the activity of a protein tyrosine kinase. (Gene Ontology, GO_0030292)
calcium-dependent protein kinase inhibitor activity: CAMK2N1, CAMK2N2, CIB1
  Stops, prevents or reduces the activity of a calcium-dependent protein kinase. (Gene Ontology, GO_0008427)
1-phosphatidylinositol-5-phosphate 4-kinase activity: PIP4K2A, PIP4K2B, PIP4K2C
  Catalysis of the reaction: ATP + 1-phosphatidyl-1D-myo-inositol 5-phosphate = ADP + 1-phosphatidyl-1D-myo-inositol 4,5-bisphosphate. (Gene Ontology, GO_0016309)
rho gdp-dissociation inhibitor activity: ARHGDIA, ARHGDIB, ARHGDIG
  Prevents the dissociation of GDP from the small GTPase Rho, thereby preventing GTP from binding. (Gene Ontology, GO_0005094)
type i activin receptor binding: NODAL, SMAD6
  Interacting selectively and non-covalently with a type I activin receptor. (Gene Ontology, GO_0070698)
stem cell factor receptor activity: KIT
  Combining with stem cell factor (SCF) and transmitting the signal from one side of the membrane to the other to initiate a change in cell activity by catalysis of the reaction: ATP + a protein-L-tyrosine = ADP + a protein-L-tyrosine phosphate. Stem cell factor is a cytokine that stimulates mast cell growth and differentiation. (Gene Ontology, GO_0005020)
transforming growth factor beta receptor activity, type iii: TGFBR3
  Combining with transforming growth factor beta to initiate a change in cell activity; facilitates ligand binding to type I and type II TGF-beta receptors. (Gene Ontology, GO_0070123)
g-protein coupled pyrimidinergic nucleotide receptor activity: P2RY14, P2RY4, P2RY6
  Combining with a pyrimidine nucleotide and transmitting the signal across the membrane by activating an associated G-protein; promotes the exchange of GDP for GTP on the alpha subunit of a heterotrimeric G-protein complex. (Gene Ontology, GO_0071553)
neolactotetraosylceramide alpha-2,3-sialyltransferase activity: ST3GAL5
  Catalysis of the reaction: CMP-N-acetylneuraminate + beta-D-galactosyl-1,4-N-acetyl-beta-D-glucosaminyl-1,3-beta-D-galactosyl-1,4-beta-D-glucosylceramide = CMP + alpha-N-acetylneuraminyl-2,3-beta-D-galactosyl-1,4-N-acetyl-beta-D-glucosaminyl-1,3-beta-D-galactosyl-1,4-D-glucosylceramide. (Gene Ontology, GO_0004513)
angiotensin type i receptor activity: AGTR1
  An angiotensin receptor activity that acts via Gq-mediated activation of phospholipase C followed by phosphoinositide hydrolysis and Ca2+ signaling, and may act via additional signaling mechanisms. (Gene Ontology, GO_0001596)
short-chain fatty acid transporter activity: SLC22A9
  Enables the directed movement of short-chain fatty acids into, out of or within a cell, or between cells. Short-chain fatty acids are fatty acids with a chain length of less than C6. (Gene Ontology, GO_0015635)
atp:adp antiporter activity: SLC25A6
  Catalysis of the reaction: ATP(out) + ADP(in) = ATP(in) + ADP(out). (Gene Ontology, GO_0005471)
beta-n-acetylglucosaminylglycopeptide beta-1,4-galactosyltransferase activity: B4GALT1, B4GALT2, B4GALT3, B4GALT7, WDFY3
  Catalysis of the reaction: UDP-galactose + N-acetyl-beta-D-glucosaminylglycopeptide = UDP + beta-D-galactosyl-(1->4)-N-acetyl-beta-D-glucosaminylglycopeptide. (Gene Ontology, GO_0003831)
acp phosphopantetheine attachment site binding involved in fatty acid biosynthetic process: NDUFAB1
  Interacting selectively and non-covalently with the attachment site of the phosphopantetheine prosthetic group of an acyl carrier protein (ACP) as part of the process of fatty acid biosynthesis. (Gene Ontology, GO_0000036)
rna trimethylguanosine synthase activity: TGS1
  Catalysis of two successive methyl transfer reactions from AdoMet to the N-2 atom of guanosine, thereby converting 7-methylguanosine in an RNA cap to 2,2,7 trimethylguanosine. (Gene Ontology, GO_0071164)
oxidoreductase activity, acting on other nitrogenous compounds as donors: MTARC1, MTARC2
  Catalysis of an oxidation-reduction (redox) reaction in which a nitrogenous group, excluding NH and NH2 groups, acts as a hydrogen or electron donor and reduces a hydrogen or electron acceptor. (Gene Ontology, GO_0016661)
methylated-dna-[protein]-cysteine s-methyltransferase activity: MGMT
  Catalysis of the reaction: DNA (containing 6-O-methylguanine) + (protein)-L-cysteine = DNA (without 6-O-methylguanine) + protein S-methyl-L-cysteine. (Gene Ontology, GO_0003908)
cdp-diacylglycerol-serine o-phosphatidyltransferase activity: PTDSS2
  Catalysis of the reaction: CDP-diacylglycerol + L-serine = CMP + O-sn-phosphatidyl-L-serine. (Gene Ontology, GO_0003882)
